# negative regulation of glucocorticoid secretion

Organism: Rattus norvegicus
Source: Gene Ontology annotations
Aspect: biological process
Evidence codes: ISO sequence orthology

Any process that stops, prevents or reduces the frequency, rate or extent of glucocorticoid secretion.

Genes annotated directly (2):
- Cry2 (cryptochrome circadian regulator 2): involved in, ISO
- Cry1 (cryptochrome circadian regulator 1): involved in, ISO

Further genes annotated to more specific terms (3):
- Nrg1 (neuregulin 1)
- Ptpn11 (protein tyrosine phosphatase, non-receptor type 11)
- Tspo (translocator protein)

Identifier: GO:2000850
Parent terms: is a negative regulation of corticosteroid hormone secretion; is a regulation of glucocorticoid secretion
Regulates: negatively regulates glucocorticoid secretion
Child terms with annotated genes: negative regulation of cortisol secretion (1); negative regulation of corticosterone secretion (2)
